Organism: Homo sapiens
Source: GeneSigDB
Tissue: Lung
Study organism: Human
Platform: affy_U133Plus2
Source paper: PMID 19351829, SuppTableA1

Genes (307):
AASDHPPT, ABI3BP, ABTB1, AC000120.8, AC068353.1, AC068587.3, AC139256.2, AC139495.1, ACAT2, ACKR3, ADAMTS2, AFF4, AHI1, AHSA2P, AIMP1, AL139022.1, AP1AR, AP1G2, API5, ARHGEF4, ARL9, ARMCX4, ARSD, AS3MT, ASAH1,
ASNS, ATF3, ATN1, ATP11B, ATP2B3, ATP5F1C, ATP6V0A2, AUTS2, BLOC1S4, BTBD3, CABIN1, CALCOCO1, CALCOCO2, CAMSAP2, CARS1, CC2D1B, CCNA2, CCND2, CCNF, CCNG2, CDC73, CDH22, CDH6, CDK3, CDKN1C,
CELF2, CFLAR, CHAC1, CIP2A, CLCN3, CNTLN, CNTRL, COBLL1, COL9A3, COX4I2, COX6A1, CSNK2A1, CSRP1, CTC-774J1.2, CTDSP1, CTDSP2, CTH, CUL5, CXCR4, CYSLTR2, DCUN1D5, DEF8, DHCR7, DLAT, DNAJA4,
DRAM2, DTNBP1, DUOX1, DUSP10, DYNC2H1, EED, EFHC2, EIF4E, ELMOD2, ELOVL5, EMILIN3, ENDOV, ETFDH, ETNK1, FAM110A, FBRSL1, FBXW4, FDFT1, FDX1, FGF12, FGFR3, FLAD1, FLCN, FZD10, GFPT2,
GLRX2, GNG8, GPD2, GPT2, GSDMB, GTF2H2C, GUSB, H19, HAGHL, HAUS4, HBE1, HDAC6, HERPUD1, HHAT, HIPK3, HMGCR, HMGCS1, HNRNPM, HS3ST4, HSPA9, HSPH1, IFRD1, IGFBP4, IGIP, IMMP2L,
IRF6, KANK2, KCNK12, KCNQ5, KIAA1217, KIAA1586, KIF19, KIZ, KLF12, KLHDC10, KLHL29, KREMEN1, LAMA5, LARS1, LDLRAP1, LENG8, LGALS1, LOXL4, LRIF1, LRRK1, LSM6, LZTS1, MAD2L1, MAGED1, MAP4,
MAPK8, MARS1, MAVS, MBNL2, MED13L, MED14, MELTF, MELTF-AS1, MGAT5, MGLL, MIMS2, MLLT10, MON2, MPPED1, MRPL1, MRPL48, MSANTD4, MSH4, MSMO1, MTARC2, MTMR2, MTMR3, MVD, MXRA5, MYO10,
MYO7A, N4BP2L1, NACA, NAV2, NDRG1, NDUFAF3, NDUFAF4, NDUFB6, NDUFS1, NEAT1, NETO2, NF1, NFATC2IP, NINJ1, NKAPD1, NOCT, NOS1, NPEPL1, NRXN1, NTNG2, OGFOD1, OLFML2A, OPRK1, PAN3, PAQR3,
PARP9, PCED1A, PDK2, PDS5A, PDZD2, PHETA2, PHKA2, PI4KAP2, PIK3R3, PIP5K1C, PITPNB, PKP4, PLA2G12A, PLEKHG4B, PLEKHH1, PLXNB2, PMEPA1, PNPLA4, POLA2, POU2AF3, PPA2, PPID, PRKCH, PRMT8, PROM2,
PSAT1, PSMB2, RAB40C, RALGAPA1, RANBP9, RAP1GDS1, RBPMS, RCHY1, RELL2, RHBDL3, RIPOR3, RLIG1, RNF213, ROBO1, RORA, RP1-99E18.2, RRP36, SAMHD1, SARS1, SDK2, SEPSECS, SESN2, SHD, SLAIN2, SLC44A3,
SLC7A11, SMARCA5, SMTN, SOCS1, SOCS2, SP3, SPATA20, SPCS3, SPON2, SPOPL, SPRED1, SQLE, SRPK3, STEAP3, STIP1, STK35, STXBP5, SUN1, SUSD6, TERF2, TFAP2E, TFG, TIMM10B, TIMM8B, TIPRL,
TLN1, TMED5, TMEM126B, TMEM167A, TMEM33, TNRC6B, TOB1, TOP2A, TRAPPC4, TRHDE, TRIOBP, TRIP6, TRUB1, TTC9C, TUBB6, TXNDC17, UBE2K, ULK1, USP34, USP38, USP46, VAMP4, VAV2, VEGFC, VWA1,
WNT4, YLPM1, YPEL3, ZCCHC7, ZDHHC3, ZNF500, ZNF770

Signature: Lung_Daniel09_314genes
SuppTable A. Differentially Expressed Genes: Probability > 0.88 and absolute FC > 2; wXGvsCL
